# alendronate pharmacodynamics pathway

Organism: Rattus norvegicus
Source: Rat Genome Database Pathway Ontology annotations
Evidence codes: ISO sequence orthology

The pathway of alendronate-target interaction and of the biochemical or physiological responses to drug. Alendronate is a nitrogenous bisphosphonate drug used to treat bone diseases. Genetic variations can cause differences in the response of the organism to the drug.

Genes annotated directly: ISO from SMPDB (22):
- Acat2 (acetyl-CoA acetyltransferase 2)
- Cyp51 (cytochrome P450, family 51)
- Dhcr24 (24-dehydrocholesterol reductase)
- Ebp (EBP, cholestenol delta-isomerase)
- Fdft1 (farnesyl diphosphate farnesyl transferase 1)
- Fdps (farnesyl diphosphate synthase)
- Ggps1 (geranylgeranyl diphosphate synthase 1)
- Hmgcr (3-hydroxy-3-methylglutaryl-CoA reductase)
- Hmgcs1 (3-hydroxy-3-methylglutaryl-CoA synthase 1)
- Hsd17b7 (hydroxysteroid (17-beta) dehydrogenase 7)
- Idi1 (isopentenyl-diphosphate delta isomerase 1)
- Lipa (lipase A, lysosomal acid type)
- Lss (lanosterol synthase)
- Msmo1 (methylsterol monooxygenase 1)
- Mvd (mevalonate diphosphate decarboxylase)
- Mvk (mevalonate kinase)
- Nsdhl (NAD(P) dependent 3-beta-hydroxysteroid dehydrogenase NSDHL)
- Pmvk (phosphomevalonate kinase)
- Sc5d (sterol-C5-desaturase)
- Soat1 (sterol O-acyltransferase 1)
- Sqle (squalene epoxidase)
- Tm7sf2 (transmembrane 7 superfamily member 2)

Identifier: PW:0002174
Parent terms: is a nitrogenous bisphosphonate pharmacodynamics pathway; is a alendronate drug pathway
